Organism: Homo sapiens
Source: SMPDB, Enrichment Map gene sets

Genes (47):
ABCC8 ABCC9 ADRB1 ALG10B ATP1A1 ATP1A2 ATP1A3 ATP1A4 ATP1B1 ATP1B2 ATP1B3 ATP1B4 ATP2A2 CACNA1C CACNA1G CACNA1H CACNA2D2 CACNB1 CHRM2 DLG1 FXYD2 HCN4 KCNA5 KCND3 KCNE1
KCNE2 KCNH2 KCNIP2 KCNJ11 KCNJ2 KCNJ3 KCNJ4 KCNJ5 KCNJ8 KCNK1 KCNQ1 PLN PRKACA PRKAR1A RYR2 SCN5A SLC8A1 SNTA1 SNTB1 SNTB2 TPM1 TPM2

Pathway: Isoprenaline Action Pathway
Identifier: SMP0000663
